ZK-164015
Homo sapiens, DGIdb

Targets (4):
- MAPT (microtubule associated protein tau): DTC
- MAPK1 (mitogen-activated protein kinase 1): DTC
- CYP3A4 (cytochrome P450 family 3 subfamily A member 4): DTC
- HSD17B10 (hydroxysteroid 17-beta dehydrogenase 10): DTC
